Organism: Homo sapiens
Source: Harmonizome dataset GO Biological Process Annotations
Set type: biological process
Association: gene-biological process associations from curated gene annotations
Measurement: association by literature curation

Genes (18):
- NAPA (NSF attachment protein alpha)
- BRAF (B-Raf proto-oncogene, serine/threonine kinase)
- GRIK5 (glutamate ionotropic receptor kainate type subunit 5)
- SYN1 (synapsin I)
- STXBP1 (syntaxin binding protein 1)
- SEPTIN5 (septin 5)
- PFN2 (profilin 2)
- RAB3A (RAB3A, member RAS oncogene family)
- NLGN1 (neuroligin 1)
- RAP1A (RAP1A, member of RAS oncogene family)
- RAB5A (RAB5A, member RAS oncogene family)
- LRRK2 (leucine rich repeat kinase 2)
- RIMS3 (regulating synaptic membrane exocytosis 3)
- RIMS4 (regulating synaptic membrane exocytosis 4)
- RAP1B (RAP1B, member of RAS oncogene family)
- STX1B (syntaxin 1B)
- UNC13B (unc-13 homolog B)
- STX1A (syntaxin 1A)

Gene set: regulation of synaptic vesicle exocytosis
Any process that modulates the frequency, rate or extent of synaptic vesicle exocytosis. (Gene Ontology, GO_2000300)
Link: http://amigo.geneontology.org/amigo/term/GO:2000300
